# inhibition of non-skeletal tissue mineralization

Organism: Rattus norvegicus
Source: Gene Ontology annotations
Aspect: biological process
Evidence codes: IEA electronic annotation; ISO sequence orthology

A homeostatic process involved in the maintenance of non-mineral tissue, by preventing mineralization of non-skeletal tissue.

Genes annotated directly (4):
- Abcc6 (ATP binding cassette subfamily C member 6): involved in, IEA; ISO
- Alpl (alkaline phosphatase, biomineralization associated): involved in, IEA; ISO
- Ankh (ANKH inorganic pyrophosphate transport regulator): involved in, ISO
- Enpp1 (ectonucleotide pyrophosphatase/phosphodiesterase 1): involved in, ISO

Identifier: GO:0140928
Parent terms: is a tissue homeostasis
